CDK7 (cyclin dependent kinase 7) (part 3 of 5)
Homo sapiens, GTRD 20.06

Method: at least one ChIP-seq meta-cluster of the factor in the promoter, -1000 to +100 bp from the transcription start site

Bound genes, continued:
SDHAP3, POM121C, CCDC157, KANK2, ZNF236-DT, MMS19, FBXO25, BORCS5, BARHL2, DTL, AP004609.3, NAPRT, AC006483.2, SNHG31, TESK2, RHNO1, PLXDC1, TATDN3, ATPAF2, TMPOP2, ENSG00000281760, SARNP, PM20D1, GLTP, FAM3A,
TWF2, PHC2, THAP9-AS1, ECHDC2, ATG4B, ZBTB3, ENSG00000260352, HM13-AS1, RAB24, DACT3-AS1, AP001432.1, SNHG5, ENSG00000260992, RABL3, GSR, TSSC4, AC015795.1, SBK1, ENSG00000269026, TMED7-TICAM2, ZNF34, MIPEP, AC073050.1, CSTB, AC090617.1,
TOGARAM1, NQO2-AS1, PAFAH2, AP001160.3, ZBTB4, PTPRC, ENSG00000255198, IL12RB1, PCYOX1, PYROXD2, LOC105370103, PLEKHH1, WDR18, SLC5A6, DYRK2, ALKBH3, NAA60, TGFBRAP1, ENSG00000260641, GABPB2, RMI2, CD82, GNS, TRBV27, RECQL5,
SYDE2, PDE7A, ZNF425, AL391097.1, RGS14, TRAF2, COX14, TIMM17B, TZMP1, TSTD1, COPS9, ZNF25, HIF1A-AS3, PSMA8, LARP1B, ZNF507, MIR586, ENSG00000261553, EPM2A-DT, FOXO4, FRG1-DT, TFE3, NUDT6, XRRA1, RPS2,
OAF, SSR3, AUP1, NIPBL, CABIN1, YWHAZ, ENSG00000228201, TIAL1, SMIM10L2A, STK24, CARF, ZNF527, FXN, PIAS4, PSMG3-AS1, SLC25A32, SUMO2, MIEF2, CAPG, KCTD16, HMGXB4, ZNF567, ST7L, PGRMC1, AC087752.3,
ADSL, CHPF2, AL160291.1, SPTLC1, NR1H2, STOX1, MIR5708, GUSBP1, CBX4, GOLPH3L, AC009309.1, TEAD3, ZNF680, SP7, PARP14, NFKBIZ, RASA1, ABT1, DYNC1LI2, RHBDF2, SNRPF-DT, LINC01020, EPC1-AS1, RFX5, LONP1,
UBE2L3, LINC00466, SMPD4BP, SNX27, RBM26, POU6F2, AGGF1, UBE2D3, ATF3, ENSG00000248162, LRRCC1, MRS2, TOMM6, LCP2, LBH, BCL2L11, NDUFAF2, KANK1, MINCR, TIAM1, MED4, WARS1, DHX34, KCTD21, TADA3,
RNH1, CNNM3, ATP6V1B2, MAD2L1, PRPSAP2, SPCS3, BMERB1, FAM149B1, LOC101927822, FAM86MP, JTBP1, ERCC4, ZNF48, SNHG12, UBXN7, PLA2G12A, TPT1, ENSG00000237263, PTPN12, MFGE8, UBTF, RPS15A, SHMT2, ALDH9A1, NAT9,
C11orf98, RDX, ENSG00000261431, LTO1, MT-TT, LOC105274304, ENSG00000259595, NEURL3, H2AC17, ENSG00000279004, CBY1, POLR1H, CDC26, SERF2, FAM161B, COX7A2L, AC112220.2, DNAJC13, HAUS8, PFKFB2, ZFP36, THNSL1, ENSG00000244239, SH3PXD2B, USP43,
SNORD12C, ROBO3, KLHL32, UST, PYCR3, CHCHD5, C21orf58, VWA7, METTL21A, ACOX3, HACD3, GADD45B, CRTC1, HSPA4, LINC02482, YJU2B, BRPF1, LITATS1, CDIN1, NEK1, PCAT18, MIR4453HG, ENSG00000228393, DDX6, PSMD4,
AKAP8, SAMD14, AC007029.1, TSC22D1, FHIP2B, RNF144A, TIGD6, CKAP2L, RMI1, MIR378D2HG, KLHL27, SLF1, S1PR1, MAPKBP1, POLRMT, NDUFAB1, FALEC, ADRM1, ANKRD7, ENSG00000277112, PHKB, TNK2, TAF1, CCR7, CLEC11A,
AC019257.2, JARID2, CYBC1, MAN2B2, SUMO1, SUPT5H, NDUFV1-DT, TRAPPC13, CERS2, RASD2, ZNF277, PPCS, LOC101927572, FZR1, ENSG00000230185, HYI, NLN, DPH5, CD7, EIF3J-DT, SCFD1, MIDEAS, RN7SL832P, SHB, ENSG00000237945,
TRPM8, LOC100128770, DMXL2, DORIP1, BIN3, ENSG00000256847, CHFR, ALG2, EHBP1, TUT7, TMEM38A, ENSG00000279430, PKIB, ENSG00000280331, ENSG00000239944, DNAH10, OFD1, TMEM18, ENSG00000262879, RNVU1-21, IFNAR1, TOR1AIP1, ENSG00000272145, STIMATE-MUSTN1, GAK,
CYP4F12, CHEK2, SH3GL1, GCC2-AS1, SUPT7L, MPPE1, ENSG00000213160, NFIB, ZNF700, NUFIP1, ORC2, TSHZ3, KCTD20, TIMM10B, DEPP1, EIF4H, TSPYL4, PEX19, TRIM41, TRBV12-3, RPL6, KIRREL2, EXOSC5, NDUFB9, LINC00996,
ENSG00000262660, BRD9, TTBK1, FBXL12, SNRPF, S100A5, GPR176-DT, ENSG00000231856, AC087501.3, PLBD2, RPL26L1, CLTA, YIPF2, ENSG00000213204, CENPW, HNRNPC, ORMDL1, AP5Z1, ADGRB3, FRMD4A, NELFE, LPP-AS2, YARS1, ENSG00000227486, INSL6,
MAGED2, GLYR1, SLC11A2, RPS6, AC007036.3, AC104662.2, AARS1, NOPCHAP1, MVK, ENSG00000271040, CEP112, H4C16, ENSG00000196096, ENSG00000266673, ARMC2, HSPG2, ENSG00000283208, RNF125, DNM2, PYURF, ACADS, DISP3, TRAM1, MRPL49, GRK3,
SLC37A1, FMR1, ZNF778-DT, ENSG00000276784, FRRS1, ZBTB7A, PROX1-AS1, RCCD1, TYMS, VPS4B, AC011491.3, DOP1B, ID2, ENSG00000271099, AL137856.1, RNVU1-18, RPS28, ZNF585B, CDK12, CALU, PAIP2B, SMURF1, KCNQ2, LSM8, H2BC13,
ACOT7, TAF1A, ARHGEF17, ENSG00000235555, Y_RNA, OAZ3, LOC101927692, C19orf38, SCMH1, DDX25, ZNF444, PIGC, FAM86KP, TPGS2, IQUB, MRM2, MBD3L1, ENSG00000233805, JMJD7, ENSG00000270427, ENSG00000261002, RBM28, UBR5, ARFGAP1, THEM6,
CTNNBIP1, SGO2, RASSF5, WASHC2FP, SENP5, ZNF430, LOC105372165, FAM228B, MTCP1, RPS13, AP003419.2, HBP1, GFER, CACUL1, AC005332.1, ENSG00000224157, OXSR1, MED26, MED8, DNPH1, ENSG00000239911, FBXO33, BAMBI, ATG2B, BEX2,
RASD1, ACP2, ENSG00000116957, MACROH2A1, JMJD1C, AANAT, INKA2-AS1, MED9, GGACT, ADCY4, KCTD13, DEPDC1B, PKP4, STX10, C2CD5, CD2BP2, IQCH-AS1, RAB4A, RNF14, UBE2O, TRAK1, MIR3912, MLEC, RGS9BP, PPFIBP1,
RN7SK, HNRNPDL, IFT70A, ENDOD1, DIMT1, VGLL4, RTKN2, ABHD3, ZNF207, BECN1, ESRP2, ENSG00000260170, MAP4K1, RAB2B, ENSG00000267552, ZNF543, VCL, STK17A, FHIP1B, AL121845.4, UBAC2, AP002433.1, ERGIC1, ZNF622, TBK1,
MIR193BHG, MSMO1, REEP4, YWHAQ, GGA2, DCP1A, ELP4, ZNF607, PREPL, LNP1, METTL3, MIR3928, AK2, ENDOV, SCD, SAMD11, ENSG00000239523, SH3GLB2, TTPAL, MT-TC, HDIP1, CNTRL, OR10T2, AL031665.2, SLC3A2,
AC025287.2, ARCN1, HNRNPLL, SIVA1, SNORD101, ARHGEF37, MADD, PCSK6-AS1, PACC1, ATG4A, HID1, ZNF583, ENSG00000231991, NAGK, TPP2, RASSF3, MAGT1, PLEKHA4, UTP3, SYCP2, LOC124903629, ENSG00000248275, MNAT1, MRPL55, ATXN3,
POM121L2, ENSG00000240875, PARP9, RPEL1, ENSG00000249065, LARS1, SLFN11, CLPX, RRN3, GRAMD1C, ARHGDIA, PPP2R2A, AC009118.2, ABCA5, MSMP, TRAF3IP2, RNU2-2, S1PR2, SYTL1, SLC12A4, ENSG00000249673, ENSG00000231547, RSBN1, ZRANB2-DT, PRR7,
PSMD2, ENSG00000278982, SRSF8, CXCR4, ENSG00000268750, ENSG00000260806, ENSG00000223734, PDCD4, SLC25A30, RN7SKP127, STK33, ENSG00000279048, PTGES3L-AARSD1, TADA2B, UBL3, ERMARD, RECQL, ZNF37BP, ANXA2R-AS1, ADAMTSL5, RMDN1, FRG1CP, AC022784.3, INO80B, TRAV8-4,
CCNT1, ECI2-DT, RELCH, ZNF767P, RNU6-623P, LZTS3, ENSG00000275198, MSH5-SAPCD1, FAM167A, FKBP2, ENSG00000253390, SCML1, RTEL1, NENF, FAR2, MFAP3, DDX1, ENSG00000105889, SBNO1, NCK1, PPWD1, COX7A2, IRAG1-AS1, RBM27-POU4F3, STK11IP,
PGBD2, TTL, TRIM16, IRAK4, TSTD3, RAB33A, ENSG00000257433, SLC2A1-DT, UBE2C, CFAP54, PLEKHA8P1, TMEM256, RNPS1, ELP1, ZNF638, SLC25A22, ENSG00000265257, TDRKH-AS1, TCF7L2, PAXBP1, DCUN1D4, ENSG00000234233, IFT81, KLHL24, ADNP,
CHST11, DLX4, FOXO3, RPS5, CNOT2, PRR14, NAA25, TRBJ1-1, TRAM2-AS1, ZNF827, ADA, GRK5, KIF2C, ENSG00000226756, SLC10A7, GJB2, ARID2, MKKS, CWC15, ZMYM5, RLIM, CCDC127, GOLGA4, FDXACB1, LARP4B,
SLC29A2, AVPI1, FBXO31, ENSG00000258677, KCNQ1OT1, RAD54L, ENSG00000229291, TDP2, RAB4B, CSNK2A1, RTL6, HAGH, SLC16A6, ALDH4A1, BRPF3, BPIFB4, VEZT, IPO8, AC243829.1, NUP62, PTPMT1, DNAJB13, MPV17L2, SMYD3, CREB3L3,
CNNM2, BCAR3, RPA1, ENSG00000279988, ENSG00000236278, LINC01280, RPL9, BRAF, STKLD1, MED13, DTNBP1, HCCS-DT, MAPKAP1, ZNHIT3, PNISR, CNST, MXD3, AL137060.3, RNVU1-4, TEFM, CABP1-DT, SLC27A4, CDC37L1-DT, BCDIN3D, PTMS,
DDX51, CD99, SEC61A2, UQCRC1, THOC2, ENSG00000125514, ZDHHC14, ITCH, PPP4R2, PAAF1, ATP5ME, ABHD2, GPATCH4, RNVU1-3, PPIA, GPN3, NAA50, STN1, ZNF624, ZNF610, DUSP6, FUT8, RAD50, SIRT7, RELA,
ZNF839, RIF1, SF3B6, ANKRD31, RNF123, PLEKHG4B, HELZ, DIPK2A, FRAT2, CERS4, ELOC, LAGE3, CITED4, KIAA0586, NEAT1, TFIP11-DT, ENSG00000167807, PEX11B, LDLR, HPX, KNTC1, MOSMO, CEP350, PKN1, ALG9,
LINC02328, ZNF710, SIRAL2, AC022364.1, HECTD4, ANKRD46, MIR4521, SAR1A, RPS24, TRAPPC1, MRPL36, STX5, TMEM121, NFIC, WAPL-DT, SCAF1, IDH3B, TRAFD1, PSKH1, SPRYD7, ARMC9, ZNF25-DT, ENSG00000227776, RALY, GNAL,
DCAF17, SAP30BP, AP4M1, ETV3, TRMT1, ENSG00000260729, CHD1L, UGCG, SLC25A5-AS1, C10orf88B, GATD1, BRCA2, RNF166, PNN, AL162595.2, BAD, INTS13, PRRC2C, MIS12, ZBTB48, PPARD, RRBP1, TLR6, LINC02361, SLC25A46,
CHST12, KLHDC2, NME3, SNU13, PRKD3, CLINT1, MDC1, TAAR2, AL365295.1, TGIF1, ITPRIPL1, DIS3L-AS1, GPHN, MOB3A, C12orf57, QRSL1, ZNF30, RAB11B-AS1, FIP1L1, GOLGA1, LNCROPM, ERMP1, STK32C, FBL, YAE1-DT,
SLC41A1, CD1B, ENSG00000258325, ZNF484, EMC7, LINC02018, TMEM126B, MIR4488, MIR4716, Z93930.2, LOC124900275, SKA2, ADNP2, AC100778.3, THBS3-AS1, FAM217B, PKM, MDN1, SCN2A, CDKAL1, TMEM165, ZBTB20-AS4, HAUS3, RGS22, CENPC,
BNIP3P11, RAB4A-AS1, LNX2, JADE2, WHAMM, ENSG00000226864, YPEL2, NOTUM, PRMT1, ENSG00000202360, GALE, RNF43, SPRR2F, ZNF195, RNA5S17, CPXM1, ZBTB17, AC024575.1, LINC00339, DLL1, HS2ST1, CHEK1, MELTF, SRRM2-AS1, ENSG00000223478,
TMEM33, UBA6-DT, ANKIB1, ZNF394, LY9, KLF6, PPP1R15B, LINC02722, WDR19, UVRAG, FBXO16, EXO5, SNAP47, CREB3, VPS25, RAD23A, DRG1, ENSG00000244879, ZNF773, TMEM170B, HSD17B14, RFESD, ITIH3, MIR4515, QARS1,
ZKSCAN5, BEND5, SSBP4, REL, PFDN1, AC026726.1, CXCR6, SDCBP2-AS1, CUL2, DOLK, ARL6, GJC1, UBLCP1, AGPAT4, ENSG00000243766, TRBJ2-2, WSB1, RBM18, MYO1B-AS1, CFAP298, INPP5D, SNX14, ENSG00000245322, CELSR1, MIR4479,
AP001107.3, SUN2, WDR47, RWDD3-DT, KDSR-DT, MPZL3, TPRKB, MYBBP1A, EIF3J, ENSG00000269749, PHAX, CDYL, TMEM242, HSPE1, MT-TL2, CENPX, RBM43, SMUG1, LINC00562, UBTD2, ZNF593, PRKAR2B, ENSG00000234509, CEP131, ARMH1,
WDR55, LIMK1, POLR3C, TRMT11, RPL15, UBC, UCHL1, EMG1-1, UBE2K, HEATR6, SLC4A11, BRSK2, DNTTIP1, SLC12A7, HTD2, CYLD, CSTF2, ENSG00000259867, AKIP1, ATP5MG, TUBE1, RPPH1-2P, UBE3C, NPM1P40, DMAC2L,
MSANTD2-AS1, C4orf33, AMIGO3, MFHAS1, ACSS2, ZNF460, ZNF211, LRPPRC, SIRT4, AL355001.2, PPM1K, NRIP3-DT, AC090826.2, NBPF11, AMOT, ODAD4, PTK2, RALGDS, TMEM97P1, AKIRIN2, BLOC1S6, NEIL2, ULK3, ENSG00000203546, MAN1A2,
MTND5P11, MAN2A2, ENSG00000196605, SKP2, ENSG00000259349, TRADD, DCTN6-DT, GIPC1, RUSC1, NINJ1, INCENP, TBC1D10C, MCM3AP, EBP, MMADHC, KDELR1, RPAP1, CLK2, MICALL2, CCDC86, WDR27, PIGBOS1, TWF1, RAD51B, EPG5,
DHRS4-AS1, STT3B, MAPK8, RAB6A, CHI3L2, MFSD2A, TRBV9, USP47, PCTP, H4C3, CATSPERD, LOC124902280, ZNF559, TRNAU1AP, PDSS1, ENSG00000260057, AC068418.1, ARHGAP26, ENSG00000283467, ZNF692, ESRRA, SLC66A2, ABCD4, ENSG00000279613, CCNJ,
MAGI3, AC145285.3, ZFPL1, BAG6, MARCHF7, AC018653.3, WDR73, ARPC5, LINC01890, VEZF1, SH3BGRL3, IDUA, ENSG00000258633, POLD2, AL392172.1, LOC101929657, ZNF609, HMBOX1, CROCC, ENSG00000283201, NUS1, PEF1, MIA3, SVIL-AS1, AC005342.1,
SLC2A4, MMP25, AKAP2, TMEM218, KMT5B, ENSG00000234001, CCT8, MDH2, IGF1R, AC242426.2, ENSG00000260249, CADPS2, IRF9, RADIL, MYO1G, VMA21, MLH1, MARCHF2, FZD7, HDGF, ENSG00000259424, ENSG00000273217, TTC28, ULBP2, TMBIM6,
FBF1, ATP6V0A2, ABCB10, ETS1, ADM, LLGL2, HACL2, COG4, FAM133A, FAM156A, MPHOSPH9, NSUN4, NUCB2, HK2, GON4L, RUNDC3A, CATSPER2P1, EHD3, PCYT1A, ENSG00000253582, PAIP2, SOBP, RNF144B, RNF122, ENSG00000168852,
AC005757.1, KLHDC4, ENSG00000220937, RADX, SH3TC1, ADAMTS17, GSPT2, DSTYK, DNAJC24, KAT14, YPEL5, NT5DC1, FCHO1, ZNF268, TSC22D2, DIABLO, TRIM39, H2AC15, LPAR5, URGCP, BRWD3, STRIP1, LSM6, MCRIP2, MRPL50,
AKIRIN1, CDCA2, WRNIP1, TRMT1L, FASN, ENPEP, KBTBD6, TMPRSS13, B4GALNT1, USP38, SH3KBP1, LEFTY2, TEX2, EBF1, ATXN7L1, ARPC1A, ENSG00000115239, TRAPPC6A, CAB39, ZNF799, DPH3, FBXL3, TKT, AEBP2, ERAL1,
HMGCS1, ZC3H8, GLT8D2, LHFPL1, ENSG00000269921, CDYL-AS1, YTHDF1, PTPRA, MRPS17, TMCC1-DT, RNU2-4P, ENSG00000260342, LRRC61, IL34, ENSG00000260735, NKD2, ENSG00000250400, MAP2K1, SMG6, AMPD3, TNKS, BPTF, GFPT1, KMT2E, DEPDC1,
PIH1D2, EGR1, TSLIG1, ADAT3, TGFBR3L, SLC60A2, AC104435.2, MIR4757, MTX3, TSKU, CFAP418, ENSG00000223508, ARHGEF3, PRR36, RPH3AL, ACP6, ATXN7L3, PRPF39, FCGRT, TAF6, PPP1R13B, RAPGEF6, ITGAL, AGTRAP, C16orf95-DT,
CXorf58, ENSG00000259273, NOXO1, ZNF79, PLEKHA3, WAPL, ANK2, PSMG2, LINC01970, DBNDD2, ENSG00000267676, LINC00229, NDUFB2, NEDD8-MDP1, TOX2, SPNS2, SGK1, ENSG00000145979, PMEL, TUBB, CDR2-DT, ENSG00000267598, BST2, AL645939.4, LRATD2,
ENSG00000225138, UBE2D2, FBXL5, NDRG1, MRE11, MRPL42, GPAA1, EDF1, H4C8, ALG5, EHD1, SLC38A4-AS1, LOC124901405, ENSG00000255144, DNAAF4, AC007996.1, ZNF281, ENSG00000270607, TMEM253, HLA-DMA, LBHD1, CCDC88C-DT, LYRM2, ANKRD26, LOC101929698,
IRAK1, LIG3, ANKRD16, EEF1E1, XRCC1, RNF40, RNVU1-27, ZNF74, STX1B, NACC1, KCTD19, BTG1, LIMS1, MBD5, UBXN1, GEN1, TMEM14B-DT, TBC1D10B, C17orf113, EML2, CCT4, Z99774.1, MBOAT2, ABI1, MIR186,
VPS9D1, AC001226.1, AOC2, ARHGEF12, CREBZF, NKAPD1, ZEB1-AS1, SIGIRR, ARPC5L, JARID2-AS1, RPS7, UPF2, AL031432.3, HDAC11-AS1, PRIM2, ADPGK, COPB1, TMTC4, ZCCHC9, RPS15P2, STIM2, FTSJ3, RNA5SP456, KCNJ11, RNU2-63P,
PIP4K2A, MBNL2, EIF5, FAM218A, FBXO41, GFOD2, SNX8, ENSG00000268364, NUP43, SLC8A2, TARS2, IL20RB, PTPN9, BICD2, JRKL, PACS2, ZNF783, ENSG00000235354, WIPI1, ENSG00000272146, PLD3, LSM1, GLB1, MAP4K4, AC134349.1,
RMP24, ENSG00000268133, TMPRSS3, SLC36A1, RPS3, CD8A, KMT2C, SAMD9, SLA2, SETMAR, FBXO11, SLC25A36, H3C12, ENSG00000214189, TMEM9B, NRAV, AL138762.1, ZNF775, CSMD1, DECR1, PLEKHG2, KCNIP3, GRIPAP1, TRAF7, CENPBD1P,
LRRC51, SAAL1, ZNF821, THUMPD3, CCNDBP1, ISOC2, CRACD, MRPL54, VPS37A, ENSG00000283411, CSRP1-AS1, AL390961.1, AC051619.6, DDR1, ENSG00000256377, SCARB2, PDPR, SDHA, AC025262.1, FSTL3, CBFA2T3, PRH1, ISY1-RAB43, ATRAID, BBS9,
LOC124904522, EOMES, VWA5B2, CNGA4, MTMR10, ADIPOR2, ELOVL1, HNRNPA3, NANOS1, PRAME-AS, RELB, FBXO22, PACSIN3, PIK3CB, SEC16A, STX18-AS1, CECR3, LOC124903670, TMEM183A, FKBP1A, RGMB-AS1, MRPL13, AC015849.2, AC120024.1, ITPK1,
AGO2, COMMD3, DDX19A-DT, ZNF736, PGM3, DHX58, AFAP1, WDR5B-DT, GART, ELAVL3, COX20, EDEM1, RNF25, TMUB2, TMEM53, USO1, PGK1, MIR4674, USF2, EXOC7, HTT-AS, CDR2L, SLX9, UPF3A, SYNCRIP,
SLC16A7, ENSG00000254215, AMOTL1, COPS5, ENSG00000249056, SLC16A1, DCPS, WDPCP, CMAS, FKBP10, WAS, NFATC2IP, PNRC2, TBKBP1, E2F4, NKRF, PLD2, TMEM161B-DT, ENSG00000228432, KLF13, FLJ38576, MGC16275, TERF1, SWSAP1, NSRP1,
ZMYM3, VASN, DCUN1D3, METTL25B, MBTPS2, NDUFAF7, PEX5, SPATA33, PANK3, BABAM2, SMC6, SIAH2, EML5, RNVU1-14, RPS19BP1, LOC124904917, ENSG00000267125, IFI6, OSBPL1A, STARD4, USP36, DOT1L, SSR4, KCTD10, SLAMF7,
CASP3, HGFAC, RPL10AP4, NAE1, DYNC1I2, PHF14, ZDHHC15, KIF3B, AP4E1, RANBP3-DT, UBXN11, DEPTOR, RPL4, HCG18, STARD3, IFIH1, ENSG00000258748, RNFT2, ENSG00000197536, FAM135A, PDIA5, RNF44, KBTBD7, DGKQ, USP9X,
FAM8A1, ZNF830, AL020996.1, NPLOC4, MICA, HERC5, ADRB1, H2BC10, CMC4, COG1, GLI1, NEK3, RPS6KA5, KCNA2, VPS8, STX1A, ANKRD13A, TRAPPC6B, SETDB1, MARCHF6, ATF7IP, DYNLRB1, ENSG00000182621, NAP1L1, EXOSC4,
PPP2R5D, ERLIN1, SPPL2A, AC114808.1, CIAO2A, CNTROB, GCLC, ZNF875, PPIL4, ZNF540, ZBTB40, LIG4, ZPR1, RPL32P3, COIL, SCARNA2, MON2, JAML, MIR4748, ENSG00000228288, PTPN18, RBBP7, AC021549.1, SMC5, LINC00051,
FTH1, IQCB1, FNBP1, CCDC77, GOLGB1, ENSG00000247317, ATP6V1H, LETM1, COX4I1, AL136361.1, CLEC12A, MYPOP, PRPS2, CIP2A, C3orf38, LAT, OLFM2, PCMTD1, UBE2G2, CENPP, MPI, SLC1A4, LINC02643, CSRP2, RAP1GAP,
KCTD14, LINC01307, GAPDH, CRLF3, LOC124900305, ENSG00000249494, PMAIP1, EMD, R3HCC1L, AP000547.3, SNRPD1, YDJC, RN7SL181P, XYLB, NPHS1, TK2, LRCH3, TMA7, DHRS7B, CDC25B, ENSG00000234816, MTG1, UCHL1-DT, POC1A, PEX12,
KLC4, AL590787.1, SNRNP27, PRDX1, PCMTD2, DPH6, PTTG1IP, IGF1, MIS18A, C9orf85, ENSG00000243300, ALAS1, WDR36, ENSG00000230731, FANCM, FBH1, ZNFX1, AAGAB, USP10, DHPS, TOR1B, MATCAP1, BICDL1, TMEM97, SELPLG,
GPATCH2, JMJD4, TYW1B, ABCA15P, MFSD11, ENSG00000259066, RUVBL1-AS1, AGPAT5, NAP1L3, ENSG00000273654, SNHG1, ANAPC16, PGAP4, C1orf52, SGSM3, RTL10, GNAS-AS1, ENSG00000279119, ENSG00000273004, SEPTIN1, TRIM38, H1-2, SNHG15, RPL23A, ENSG00000236307,
RNF146, LINC00853, TPRA1, LMO4, TCEA1, MIR3613, ENSG00000280194, MAP3K2-DT, AIDA, ADAR, ATP23, RBAK-RBAKDN, ZNF517, RN7SL38P, OSBPL11, ENSG00000246095, RBM33, NDUFS3, KLHL20, UBIAD1, LGI4, ARL2BP, PEMT, SRD5A3-AS1, MTSS1,
DZIP1L, RNU5A-8P, AP000350.5, AL392046.1, ZKSCAN3, MCM5, ENSG00000269307, MRPL57, EGR3, TMEM187, VSIG10, RNPC3, ENSG00000280186, SNORD27, NDUFA12, TASL, STIM2-AS1, POLR2G, EIF4E2, HSH2D, ZNF341, HDAC4-AS1, ENSG00000270316, ENSG00000272645, VPS50,
MRNIP-DT, THAP7-AS1, ENSG00000258529, AL135905.1, KAT7, ZBTB39, KLLN, SNRNP25, ZNF655, ELP5, NR2F1-AS1, CDKN2D, MSX1, SRF, RPL36A-HNRNPH2, PCMT1, HSD17B7P2, CFAP69, TCERG1, PRDM4, SURF1, MCRIP1, GGNBP2, PPAN-P2RY11, GCLM,
TMEM41B, TIPRL, WDR5, BTBD10, PNPT1, NTPCR, ZFP36L1, CXXC1, ENSG00000225938, ATP2B1, TSGA10, IER5, DNM3, TMF1, ENSG00000266153, B3GALT4, UCHL3, RUSC1-AS1, RNASEH2C, PHKG2, TTLL12, SNX29, ARHGEF26, AC092279.1, ENSG00000277524,
NOL11, PCAT7, TOR3A, AP001160.2, EXOC6B, BIN2, TUBG1, ACIN1, TCAIM, SPHK1, PUM3, BCL7B, EMSY, PUS10, PRKAB2, ENSG00000277602, NLRC4, LRRC70, PPFIA1, MIR5695, RUBCNL, SCYL3, ZNF316, SART3, IGSF9B,
BBS5, ENSG00000270024, GZF1, COPS7A, SUCLA2-AS1, NIPSNAP3A, ZBP1, FYN, TMEM170A, BCHE, UBQLN4, JOSD1, ENSG00000267750, LOC105371240, APBB1, RPS6KA2, KBTBD6-DT, AC104187.1, FAM171A2, LIME1, CD247, GNL3L, H4C1, SLTM, LCK,
RSPH14, NEMP1, ZGPAT, AC005696.1, CNIH3, DGCR2, MYD88, RBMX, AP000786.1, PATZ1, MTX2, RNVU1-31, UNC79, AC064836.3, RRP12, GPR63, GAA, MILIP, AC012508.2, KLHL2, AP001269.4, ENSG00000253695, SDHAP4, PEX5L, LOC124905170,
ASF1B, ENSG00000255921, ENSG00000279579, ZMYM1, RNA5SP480, TMEM266, ENSG00000228327, HIF1AN, ENSG00000229666, SDHAF4, SEMA4C, ATP8A1, PLAUR, TTC19, FAM241B, PDIK1L, HDLBP, ELOA, COG3, AL138899.1, MYLIP, ATP6V1B1-AS1, NUP98, CCDC83, AIFM1,
MYRF, CACNA2D2, ZNF383, SUPT16H, MRPS31P5, TMEM163, FBXO21, AC092117.1, AC010913.1, ST3GAL4, STRADB, AL021878.2, MYSM1, RGS9, LINC02481, LOC100505942, NF2, CEBPB, ABCA11P, AC002310.4, LINC01844, NEDD4, ARHGAP42, RBM15-AS1, SNORD26,
MACROD1, ANKRD42, NINL, ZNF789, STX17, CENPM, TRAP1, ZNF670-ZNF695, MRFAP1, PAQR4, GNPTG, BEST1, GALNT2, SMARCA5, IPO4, CCDC28B, MIR4754, UBN1, ZSWIM5, FAM131A, FPGT, GMEB1, NECTIN1, RPL13AP27, ZNF714,
KLHL42, COX6C, AC087239.1, ORC5, CNTN3, CDT1, AC011815.1, PGBD5, H4C11, FAHD2A, MED28-DT, DUSP5, ENSG00000261420, CCDC142, CERS5, DNAL4, OXR1, AP001062.2, PNPLA8, LAP3, ENSG00000263963, ENSG00000175841, LOC105372295, STRN4, H3C13,
AC005920.4, REV1, AC114956.3, ATF2, MCTS2, RLIG1, WDFY3-AS2, C9orf43, RPF1, ABCA3, METTL5, LNCATV, ZNF519, RBL1, UMAD1, RNF141, PIGA, BUB1, SMYD5, KIF2A, UPP2, HDAC6, CTC1, PRPF38B, COX8A,
AC074044.1, TEN1, ANKS6, CFAP36, DPP7, ENSG00000259372, AOAH, LSM5, CADM1, FKBP4, LINC02200, TMEM185A, AC068580.1, SSR2, SLC7A11, AC098850.2, AL138966.2, SCOC, CCDC183, CFTR, SNX19, PSMD5, CBR3-AS1, SOCS3, LRRC40,
MADCAM1, GPX4, RETSAT, GATA3-AS1, SRP19, CCDC138, RPL36AP23, DR1, NAV1, B4GALT7, ZNF724, ENSG00000279227, NHP2, ANP32B, HPS3, RPP38-DT, AC008429.3, ARL6IP4, RPS18, SDAD1P1, KLHL26, NUDT16-DT, CCNB2, ECE1, ISCA2,
USP33, RNF13, POGK, C8orf44, EIF4G2, SNURF, PPP1R14B-AS1, SEC61G-DT, ZNF782, ADCK2, ALAD, TRIOBP, IPO5, SLC33A1, ENSG00000254279, RNU5E-4P, CCT5, SETX, ITPR1-DT, RTTN, CNOT6L, TXNL4A, GBA1, TCF25, CD99L2,
SSBP2, DAPP1, ZNF287, RC3H1-DT, PSMD7, CACNA2D4, TCEAL8, B3GALT6, CPNE7, NUDCD2, CHIC2, TIMM22, LOC105372480, TAS2R16, PSMB9, HSPA14, ZNF557, MRPL19, FBXO5, RIN3, ENSG00000258384, PRMT2IP, RIT1, ENSG00000273106, DOCK4,
RNMT, AC114271.1, FBXO3, CYP26A1, SPATA6, HMGCR, AP3B2, RMP64, ASPNAT, TFPT, CHCHD4, MYOM2, SLAMF8, FARP1, LSM11, ZBTB35, ZFAS1, BANP, AC092667.1, RANBP17, FAM86C1P, KANSL1L, CAPN1, VLDLR, ENSG00000254314,
PRKD2, ENSG00000212127, SNORD3J, CYP26B1, POLR3F, ENSG00000227722, RPS10-NUDT3, LPCAT4, SPOCD1, ZNF547, DNAJC4, ATG5, ZNRD2, TOP3B, ENSG00000261423, ZFAND2A, LDLRAD4, PJA2, YWHAB, SOX2, TRMO, KHNYN, TUBA1C, GOLPH3, TRIM8,
STARD5, TMEM147-AS1, PPP1R11, ENSG00000246627, ZNF384, MPC1, SPSB1, CEPT1, FBXO48, GNPDA1, ENSG00000203497, FN3KRP, ABI2, MRPS31, ENSG00000261067, SNRPD2, ZNF182, BRD3, CDK11B, SRGN, DENND1C, ZNF254, GSTK1, NAA16, PLEKHF2,
IL1RAP, CDC42, SF3A3, AC006299.1, GALNT7-DT, ENSG00000120709, RRAS, VANGL1, TRIM47, BPGM, ARF1, THYN1, SCAMP5, SMG5, MAPT, ENSG00000181222, PLK1, SLC7A5, H2AC13, CAMK2D, ENSG00000259753, RPL36AL, CTCF, SMIM12, COPE,
ARHGDIB, LOC124904890, MAP2K7, RAPGEF1, LOC124900217, B4GAT1-DT, AC095057.2, ERI3, SLC9A3-OT1, HMGB1, SMAD3, METTL8, TBC1D9B, AC064807.3, DPH5-DT, SLC38A2, AC011466.1, PLEKHA2, PTGES3, SNRK, MIOS, B3GAT3, ZNF551, RNF113A, TOX,
GALNT10, ATP5PD, MRM1, IRF2BP1, ENSG00000154874, ENSG00000215878, MRGPRG-AS1, SNRNP35, GADD45GIP1, PRDX5, LGALS2, ENSG00000159239, ZNF169, CAPN7, ENSG00000227710, SMO, IVD, TRNP1, CREG1, RPLP1, MED18, ENSG00000224647, TAFA2, CES2, TP53I11,
GRB14, H2BC27P, RN7SL521P, ENSG00000272693, ZNF443, FERMT2, H3C11, TIMM10, VIM, GPR180, MEGF8, LRFN3, TIMELESS, AZIN2, RFC1, RAD1, FXYD5, MED20, GMDS-DT, DYRK1B, AC020765.2, ZNF865, SCYL1, CCPG1, KDM5A,
TIGD1, PAIP1, DHFR2, CD274, SRSF11, ARK2C, ENSG00000267618, ENSG00000230310, ANKH, IER3IP1, PIK3CD, GALNT6, IKBKE, EME1, ABCD1, CEP152, RPP14, TARBP2, ZNF491, CYTH2, ZNF260, SGSM2, AL132857.1, ARHGAP27, ATMIN,
SORL1, TSSK6, LAMTOR2, VRK1, GTF3C5, TTC16, TRIB2, MAP1A, SHMT1, ZNF442, STARD10, RBM12B-DT, ENSG00000214145, KAZALD1-DT, RNF34, STYK1, GET1, NCAPD2, ENSG00000230612, RNASE2, ENSG00000240535, ENSG00000249141, BPNT1, MAP3K20, SLC7A6OS,
ENSG00000248693, TAGLN2, NCBP1, ENSG00000232142, RNU6-559P, CLSPN, LINC00620, CISD2, C18orf32, ABCC10, GTF2H4, ZNF473, SENP2, KLHL12, METTL14-DT, ME2, ENSG00000260526, ZNF672, TRIM44, CD48, UBAP2, NDE1, THAP9, ATP2A2, MEI1,
TRPT1, RPL35, ENO1-AS1, PRR15, SRRM5, ILKAP, INSIG1-DT, RPRML, TOMM40, RSAD1, USPL1, DARS2, PSMB10, ZNF77, PTCD2, SLC6A20, PSMA1, GTF3C3, L3MBTL2, ITGA2B, SLC28A2-AS1, STAMBPL1, UBR7, SAT1-DT, ENSG00000270761,
SRSF5, PDK1, TTC33, ABRACL, DPP3, MYL6, TMED2, GRK3-AS1, SNORD42B, ENSG00000203441, TSNARE1, SNRPN, CCDC40, BAG2, ENGASE, DIP2B, BKGD, MGAT2, ENSG00000269107, ROR2, CRYZL1, ADAMTS1, CRYL1, DENND4A, HOXA6,
TUBB2A, ZNF529, ZFP36L2, ENSG00000233483, ESR2, UQCC4, PKMYT1, SLC20A1, CLASP1, MAP2K2, ENSG00000259215, ZC3H12A, SGPP1, ENSG00000261575, ENSG00000280022, ENSG00000227946, ADCY7, MIDN, CIC, ENSG00000233937, LINC01115, RPSAP31, MIR191, SIK3, ENSG00000224786,
FGF14-IT1, FTL, RSPRY1, HAR1B, RNF213, FZD1, TRBV6-5, ZNF45, ST3GAL5, DEXI, IRF2-DT, FKRP, ENSG00000258674, ENSG00000251445, FBN1-DT, NEURL1B, DNAJB5-DT, METTL16, SETD4, PROSER1, BBOF1, CDAN1, LRRC8D, TIGAR, ENSG00000253677,
JAK3, ZNF747, LOC105373496, KAT6A, GGT7, HYCC2, CCDC152, GMCL1, ENSG00000267265, ARHGAP19, IFRD2, PGD, ENSG00000262670, PROSER2, RHOT2, TXLNA, PJVK, GRHL1, UBASH3A, HDDC3, APOL6, CBFB, MAPK3, ZMYND19, OPN3,
GUK1, ATG12, LDHB, ENSG00000255439, ACP1, COMTD1, AC053503.5, PGM1, TSFM, ENSG00000259347, ENSG00000261349, PTPN23, ZUP1, MTA3, PGCKA1, NONO, CCDC25, TMPRSS15, AC020922.4, ELOB, STRN, EMP3, PDE8A, MGME1, C1orf220,
ENSG00000268784, TCHP, CDK5R1, FBXO36, SLC2A6, IPPK, RETREG2, TUT1, TRBV13, DDOST, MAP3K21, PPAT, DET1, ZNF397, DBN1, DHRS4L1, ZFAND1, GNAI3, PTBP1, ENSG00000266891, WNT2B, MGAT4B, BLTP3B-DT, CCM2L, PCBD2,
AF127936.1, RBM15B, FAM24A, DGUOK, RINL, NFXL1, GRB2, RNVU1-7, FIS1, NR1D1, PGPEP1, PPP3R1, TIMM23, HCFC1-AS1, PIN4, LENG8-AS1, RFC2, MIR4466, ENSG00000254489, CCDC43, CYB561D1, CPD, REEP2, GAD1, IFFO1,
CSE1L-DT, SLC4A4, RNF215, PRELID3B, ADAM10, NOP53, MTND4P24, CELF1, LDB1, VARS2, CCDC186, GLTC1, LY6E, MRPL20, NT5C, AZIN1, SLC35B1, NR2C2, CREB5, HNRNPA1P49, CLDN6, SNX12, C19orf12, RCE1, PPA1,
ENSG00000213888, ANAPC7, NUP85, NR3C1, AOPEP, PIK3R3, AC015819.2, JTB, HERC1, TTF1, MIR3180-5, PIGS, RNU5B-1, ARHGAP30, SETDB2, GSDMD, FDXR, NDUFB7, ZDHHC8BP, FGD5-AS1, CLIP1, ENSG00000254692, METTL13, NOS3, FBXW8,
IL6ST, TNFAIP8, MCM8, ZHX2, APPL2, ARFIP1, TMA16, HILPDA, UMPS, AP001267.1, AC024267.6, PIGL, PARP16, BCAN-AS2, DBR1, CDC23, CPSF2, RALGAPA2, AC243967.3, EVL, GPAT3, WAC, METTL15, LINC00847, TRGV7,
DNAJC25, UBL7, KIF20B, KDM2A, ENSG00000250264, SFR1, SLC25A24, ZBTB24, ZC3HAV1L, MT-TA, TCTN2, C2orf92, DAB2, LOC105369728, ATF1, SERTAD1, SLC35E4, PBRM1, JAM3, FNBP1L, ABCB9, ENSG00000258072, WHR1, RNU6-696P, ENSG00000273189,
AK7, CLIP2, WDR31, NLGN1, SORD, ZSCAN2, ENSG00000268400, HCG27, ZNF57, DCTN6, SERINC5, ZFX-AS1, LARS2, CLIP3, ENSG00000214428, NEO1, TPM3P9, ABHD11, TSEN34, MTRFR, TUBB4A, ATP6V1E2, ENSG00000269139, EEA1, ENSG00000258704,
COA6-AS1, SEC22B, HSPA2-AS1, PIGZ, METTL26, PRKDC, AC002470.1, PABPC4, EXOC3, SUGT1P4-STRA6LP-CCDC180, MTMR14, POLI, MCUB, ENSG00000257921, RPL23, ARF3, ACSL4, ENSG00000268230, SNX13, TP53, UIMC1, SLC25A25, SLC9B1, BARHL1, DNAAF4-CCPG1,
SSNA1, FYRD1, ENSG00000244265, TTC9-DT, MAP2K3, DDIT3, ENSG00000253320, ZFYVE21, AL645941.1, ING3, COQ7, TKFC, ENSG00000237298, AC121338.2, ARGLU1, ALG1, SNTB2, CT62, COA5, CAGE1, EPAS1, AKR1E2, CTXN1, H2BC3, TWSG1
